# placenta disease

Organism: Homo sapiens
Source: Harmonizome dataset DISEASES Text-mining Gene-Disease Association Evidence Scores
Set type: disease
Association: gene-disease associations from automated text-mining of biomedical literature
Measurement: association by text-mining

A uterine disease that is located_in the placenta. (Human Disease Ontology, DOID_780)

Genes (531):
SERPINH1 F5 AFP CSH1 CSH2 IL6 APEH SLC26A3 MTHFR CRP KCNJ1 CPVL CXCL8 SLC12A1 STRADA F2 SRPX2 IL1B CLCNKB PAPPA LGALS1 PROS1 SERPINC1 TNF BSND
GLS2 FLT1 AQP8 PGF PSG8 LNPEP AQP9 MMP8 PSG9 TLR4 ACE F3 TLR2 OR10T2 IL1A OR2T33 HHLA1 NOTCH1 AQP3 OR10R2 SPAG5 REN AGT INS PKHD1
OR4F29 FN1 HSDL1 FLNB GCM1 CDKN1C BRWD3 POF1B FUCA2 DEFA1 DEFA1B ZDHHC15 ESX1 MMP9 DIS3L2 TFPI2 IGSF3 NEXMIF OR10K2 IGF1 PTER HES2 F7 INSL4 FLAD1
APOH SLC12A3 CXCL10 ZNF711 PROZ CRHR1 MTMR14 ANGPT2 FUCA1 TMEM245 GGCT LIG3 CITED1 ALG8 SCARA5 FARSA NOS3 EBAG9 CRH ITM2A ALG12 THBD IGFBP1 FGR NDUFA12
GBE1 SLPI ALB IGF2R PROM2 AQP1 ELANE DLX3 CD4 OR10K1 SHOC2 MTM1 CAB39 MNX1 FOXP3 MAGT1 PLEK2 SFTPC NPPA TEF TLR5 ENTREP3 FGF10 HPGD MMP1
SLC25A5 DGKB OXTR CD300A IPO13 LEP CCL8 PLAGL1 PTGS2 S100A12 RAB3D OR5K2 ARRB1 MTHFD1 ALPP ALPG ALPL CFAP74 BMP4 SLAMF7 TSEN54 TIMP1 BNC2 BCS1L DUSP9
HPCAL1 EDN2 MATN1 LTF MAMLD1 AQP11 PKD1 BCAS3 TNFRSF4 HLX G6PC1 DIS3 IL1RN AGO2 ADM IL10 TMEM216 PLA2G1B GOT2 CHRNG GPC3 PRL MYO5B SFTPB UTF1
OR6B2 SLC25A6 F8 VEGFA MAGEE1 CD79A CD209 CCL3 GOT1 RRS1 SLC38A1 LAX1 PIGR EFNA1 EFNA2 MPO IGFBP2 KCNJ12 DEFB104B AGER FOSL2 FGFR3 HOXB6 F12 PRKAA2
SLC38A2 NEB PHLDA2 BGN TBX4 TMEM70 TFPI TH PTGES3 CCL2 DEFB103A S100A9 C11orf40 RXFP1 MSI2 PRKAA1 ACHE WDFY2 CLMP DACT3 RHD DRAM1 LDB3 TREM1 SHH
CXCL9 TLR6 ARR3 PRRC2A SEMA5A PEPD GZMK SERPINA10 LBP DEFB103B HLA-G ANXA2 EFNB2 S100A8 ASCL2 ANGPT1 BTC PLG PKD1P6 CBR1 C1QTNF12 CD68 CX3CR1 MTX1 ZMPSTE24
NEUROD1 MKS1 CPN1 TBX22 FGFBP1 NCAM1 DLX4 CCN2 HOXA4 PTHLH PROK1 MAP1LC3B TLR1 GLE1 SLC2A6 SERPINF2 TMEM67 HMGB1 ACE2 UCN3 RHCE DIO3 RBM15 ICAM1 KLRG1
BRD2 ABCB7 GGT1 ABCC9 CASP3 PFKL F2R PEX10 GRAP2 SERPINB2 PLA2G10 SIX2 MAD2L2 PLA2G2A CEACAM1 SLC16A4 KLHL27 ARRB2 RERE PER1 LY75 TIE1 GDNF DHCR7 STK11
EPHB4 PAFAH1B1 EFEMP2 VRK1 ABCA12 ARSL HRAS PTGFR MEOX2 ALLC FOXF1 ERCC6 HES4 HSD17B4 ACTA1 SERPINE1 POU3F4 TBX2 PTPN11 TREH DCTD PPARGC1A FSTL3 MED1 DBH
MIRLET7D PIR PCK2 SLC6A6 DPAGT1 DFFA HNF1B PRSS8 TCOF1 HSD17B3 LGALS13 LIPE ULBP2 TALDO1 SOCS5 PIGF FBLN5 NAGA RET CYP26A1 TEK CYGB COL2A1 PARVA HSD3B2
PAX4 HLA-E MOGS CDC37 BDNF EPHA2 MCAM PPARGC1B SLC16A2 SLC19A1 SRC HOXD13 CXADR RGS5 PSIP1 PIDD1 MKKS PRKCA CSAD TMBIM4 PAX3 RYR1 SERPINA7 CORIN DYNLRB1
IRAK3 COX5A ROCK2 AKT1 PFKFB3 NRF1 BRD4 NR0B1 NTRK2 ST3GAL4 PCK1 TSPY3 TSPY10 MTOR BHMT SOCS3 HOXB7 PTGS1 KIF1B SHOX TIRAP WDR20 AP1M2 NPHS1 HPSE
LAMP1 GREM2 CA5B PRIMA1 PGLYRP1 UBA52 HBD ATG16L1 TAS1R1 DCN TBXA2R PAX2 SLC67A1 CSF2RA GPT CDX1 SCNN1G AP2M1 ACKR5 PPT1 CXCL11 NNAT FBXL20 CHD7 RNF112
KRT5 ACOT13 INTS11 BIN1 CAMK2B ZFYVE9 SAMD11 ROCK1P1 CD244 CD14 PROC CD83 PRDM1 CDK11A KAT8 ITGB4 LY96 AMPH MTR CAMP TJP1 STAR EPAS1 PEG3 HMOX2
CFI KRT18 RAMP2 ROCK1 SLC2A9 PPIG TPM3 NR1H3 FOXO1 MAP2K1 NDUFS7 DLK1 ASPH BBS1 KCNJ13 HBB ITGA6 AGA NDUFS3 FGFR2 NOS2 EGFR NRP2 NDUFAB1 NUMBL
SLC17A5 LMNA MYRF UBR5 VASP B2M IL33R WNT1 BECN1 IGFBP3 MIXL1 CFLAR EXTL3 PDX1 IRAK1 TSC1 FLT4 TLR9 SRY SGCE SPI1 PPARG CNP ATRX PROCR
SOCS2 TNNT2 PEG10 GAS6 SLC2A1 PLAU PLIN1 FBP1 STS ADK PRDM2 CASP6 CRHR2 CCNB1 PIK3CG HLA-DMA H2BC26 MMP7 HEXD H2BC18 H2BC1 H2BC5 H2BC9 FMN1 FDPS
SOD2 SOS1 LXN MBP CSN1S1 CD163
